Disease: brain small vessel disease 1
Species: Caenorhabditis elegans
Database: Alliance of Genome Resources disease annotations
Description: A brain small vessel disease that is characterized by fragile small blood vessels in the brain, leukoencephalopathy, increased risk of stroke, seizure and migraine and in some cases Axenfeld-Riegar anomaly that has material basis in autosomal dominant inheritance of heterozygous mutation in the collagen type IV alpha 1 chain gene (COL4A1) on chromosome 13q34.
Identifier: DOID:0090125
Synonyms: autosomal dominant retinal arteriolar tortuosity, infantile hemiparesis, and leukencephalopathy; brain small vessel disease 1 with or without ocular anomalies; brain small vessel disease with Axenfeld-Riegar anomaly; brain small vessel disease with Axenfeld-Rieger anomaly; brain small vessel disease with hemorrhage; brain small vessel disease with or without ocular anomalies
Parent terms: is a autosomal dominant disease; is a brain small vessel disease; is a Retinal Hemorrhage; is a Leukoencephalopathies
Evidence codes: IEA electronic annotation

Associated genes (1):
- emb-9 (Collagen alpha-1(IV) chain): implicated via orthology, IEA based on COL4A1 (Hsa), Col4a1 (Mmu), col4a1 (Dre)
